Organism: Rattus norvegicus
Source: Gene Ontology annotations
Aspect: biological process
Evidence codes: IBA biological aspect of ancestor; IEA electronic annotation; ISO sequence orthology

Genes annotated directly (4):
- Cbr4 (carbonyl reductase 4): involved in, IEA; ISO
- Akr1c3 (aldo-keto reductase family 1, member C3): involved in, IBA; ISO
- Akr1a1 (aldo-keto reductase family 1 member A1): involved in, IEA; ISO
- Akr1c2 (aldo-keto reductase family 1, member C2): involved in, IBA; ISO

Genes annotated directly: involved in, ISO (5):
- Akr1b10 (aldo-keto reductase family 1 member B10)
- Akr1c1 (aldo-keto reductase family 1, member C1)
- Akr1b15 (aldo-keto reductase family 1 member B15)
- Akr7a2 (aldo-keto reductase family 7, member A2)
- Akr1b1 (aldo-keto reductase family 1 member B1)

Genes annotated directly: involved in, IBA (5):
Akr1c19, Akr1c12, Akr1c13, Akr1c14, Akr1c12l1

GO term: doxorubicin metabolic process
The chemical reactions and pathways involving doxorubicin, an anthracycline antibiotic, used in cancer chemotherapy.
Identifier: GO:0044598
Parent terms: is a glycoside metabolic process; is a polyketide metabolic process; is a primary alcohol metabolic process; is a ketone metabolic process; is a tertiary alcohol metabolic process
